Organism: Homo sapiens
Source: Harmonizome dataset DisGeNET Gene-Disease Associations
Set type: disease
Association: gene-disease associations curated from genetic association studies
Measurement: genetic association by data aggregation from genome-wide association and other genetic association studies

Genes (33):
KLRC2 MPO ZNF436 IL22 IL23R IFNG TNF CXCL10 IL6 IFNA2 NFATC2 KIR2DL1 IL10 CD14 IL2 ZNF44 TIMP1 S100A9 KIR2DS1 CXCL8 IL18 ZNF763 CSF3 ZNF629 CRP
IL17A ARTN ZNF569 SLC2A1 NFATC3 CD68 AGRP ZNF501

Gene set: Immune Reconstitution Inflammatory Syndrome [Iris]
Link: https://www.disgenet.org/browser/0/1/0/C2976853
